# Lung oat cell carcinoma

Organism: Homo sapiens
Source: miEAA, MNDR precursor

microRNAs (529):
hsa-mir-532 hsa-mir-624 hsa-mir-138-1 hsa-mir-224 hsa-mir-450a-1 hsa-mir-300 hsa-mir-383 hsa-mir-495 hsa-mir-34c hsa-mir-1181 hsa-mir-107 hsa-mir-34a hsa-mir-615 hsa-mir-369 hsa-mir-1231 hsa-mir-379 hsa-mir-136 hsa-mir-3163 hsa-mir-494 hsa-mir-299 hsa-mir-296 hsa-let-7b hsa-mir-483 hsa-mir-524 hsa-mir-519a-1
hsa-mir-1293 hsa-mir-452 hsa-mir-527 hsa-mir-218-1 hsa-mir-938 hsa-mir-596 hsa-mir-148b hsa-mir-526a-2 hsa-mir-1271 hsa-mir-32 hsa-mir-153-2 hsa-mir-425 hsa-mir-329-2 hsa-mir-503 hsa-mir-155 hsa-mir-516b-2 hsa-mir-193a hsa-mir-182 hsa-mir-1302-8 hsa-mir-1-2 hsa-mir-302c hsa-mir-302f hsa-mir-521-1 hsa-mir-518e hsa-mir-337
hsa-mir-24-1 hsa-mir-942 hsa-mir-103a-1 hsa-mir-652 hsa-mir-1245a hsa-mir-140 hsa-mir-95 hsa-let-7f-1 hsa-mir-432 hsa-mir-450b hsa-mir-144 hsa-mir-340 hsa-mir-301b hsa-mir-26a-2 hsa-mir-572 hsa-mir-22 hsa-mir-1234 hsa-mir-4257 hsa-mir-423 hsa-mir-1285-1 hsa-mir-125b-1 hsa-mir-1302-2 hsa-mir-711 hsa-mir-593 hsa-mir-198
hsa-mir-605 hsa-mir-526b hsa-mir-188 hsa-mir-196a-2 hsa-mir-516a-2 hsa-mir-371a hsa-mir-7-2 hsa-mir-519b hsa-mir-1302-1 hsa-mir-128-2 hsa-mir-326 hsa-mir-137 hsa-mir-4306 hsa-mir-629 hsa-mir-874 hsa-mir-490 hsa-mir-132 hsa-mir-765 hsa-mir-320d-1 hsa-mir-302e hsa-mir-595 hsa-mir-564 hsa-mir-1249 hsa-mir-20a hsa-mir-197
hsa-mir-1233-1 hsa-mir-487b hsa-mir-539 hsa-mir-129-1 hsa-mir-1286 hsa-mir-373 hsa-mir-141 hsa-mir-124-3 hsa-mir-648 hsa-mir-522 hsa-mir-329-1 hsa-mir-548a-3 hsa-mir-517c hsa-mir-646 hsa-mir-512-2 hsa-mir-378i hsa-mir-130a hsa-mir-376c hsa-mir-153-1 hsa-mir-650 hsa-mir-204 hsa-mir-449a hsa-mir-190a hsa-mir-384 hsa-mir-328
hsa-mir-647 hsa-mir-205 hsa-mir-365b hsa-mir-193b hsa-mir-127 hsa-mir-1266 hsa-mir-550a-3 hsa-mir-145 hsa-mir-518a-2 hsa-mir-2355 hsa-mir-526a-1 hsa-mir-422a hsa-mir-542 hsa-mir-922 hsa-mir-575 hsa-mir-504 hsa-mir-1245b hsa-mir-557 hsa-mir-584 hsa-mir-571 hsa-mir-105-1 hsa-mir-9-3 hsa-mir-30e hsa-let-7a-1 hsa-mir-744
hsa-mir-143 hsa-mir-302b hsa-mir-134 hsa-mir-944 hsa-mir-298 hsa-mir-186 hsa-mir-192 hsa-mir-191 hsa-mir-374b hsa-mir-548a-2 hsa-mir-493 hsa-mir-1227 hsa-mir-218-2 hsa-mir-29c hsa-mir-133a-2 hsa-mir-1322 hsa-mir-124-2 hsa-mir-1285-2 hsa-mir-448 hsa-mir-367 hsa-mir-513a-1 hsa-mir-509-1 hsa-mir-27a hsa-mir-125b-2 hsa-mir-206
hsa-mir-519c hsa-mir-449c hsa-mir-2110 hsa-mir-181b-2 hsa-mir-933 hsa-mir-378d-1 hsa-mir-3196 hsa-mir-346 hsa-mir-499a hsa-mir-7-3 hsa-mir-1260a hsa-mir-424 hsa-mir-23a hsa-mir-339 hsa-mir-637 hsa-mir-519e hsa-mir-146b hsa-mir-488 hsa-mir-1302-6 hsa-mir-335 hsa-mir-181a-2 hsa-mir-185 hsa-mir-766 hsa-mir-1909 hsa-mir-216b
hsa-mir-1303 hsa-mir-330 hsa-mir-552 hsa-mir-376a-1 hsa-mir-525 hsa-mir-640 hsa-mir-106b hsa-mir-195 hsa-mir-325 hsa-let-7c hsa-mir-1179 hsa-mir-3186 hsa-mir-324 hsa-mir-497 hsa-mir-612 hsa-mir-519d hsa-mir-146a hsa-mir-499b hsa-mir-181c hsa-mir-199a-1 hsa-mir-30b hsa-mir-320b-2 hsa-mir-199a-2 hsa-mir-1207 hsa-mir-19b-2
hsa-mir-548d-1 hsa-mir-509-2 hsa-mir-492 hsa-mir-9-2 hsa-mir-519a-2 hsa-mir-617 hsa-mir-550b-2 hsa-mir-625 hsa-mir-599 hsa-mir-873 hsa-mir-1202 hsa-mir-500a hsa-mir-152 hsa-mir-498 hsa-mir-29b-2 hsa-let-7f-2 hsa-mir-520g hsa-mir-216a hsa-mir-139 hsa-mir-663b hsa-mir-661 hsa-mir-1471 hsa-mir-941-1 hsa-mir-210 hsa-mir-3179-3
hsa-mir-518f hsa-let-7e hsa-mir-101-2 hsa-mir-1302-7 hsa-mir-320e hsa-mir-20b hsa-mir-381 hsa-mir-378b hsa-mir-217 hsa-mir-941-3 hsa-mir-154 hsa-mir-518b hsa-mir-10b hsa-mir-147b hsa-mir-3151 hsa-mir-1228 hsa-mir-374a hsa-mir-1302-3 hsa-mir-583 hsa-mir-449b hsa-mir-181b-1 hsa-mir-512-1 hsa-mir-122 hsa-mir-365a hsa-mir-181d
hsa-mir-507 hsa-mir-30c-2 hsa-mir-31 hsa-mir-1290 hsa-mir-323a hsa-mir-1258 hsa-mir-520c hsa-mir-29a hsa-mir-550b-1 hsa-mir-99b hsa-mir-92a-1 hsa-mir-1323 hsa-mir-551a hsa-mir-409 hsa-mir-215 hsa-mir-148a hsa-mir-506 hsa-mir-200b hsa-mir-142 hsa-mir-378c hsa-mir-124-1 hsa-mir-518a-1 hsa-mir-2861 hsa-mir-26a-1 hsa-mir-135a-2
hsa-mir-27b hsa-mir-92a-2 hsa-mir-675 hsa-mir-184 hsa-mir-431 hsa-mir-208a hsa-mir-378d-2 hsa-mir-638 hsa-mir-517a hsa-mir-616 hsa-mir-1299 hsa-mir-590 hsa-mir-331 hsa-mir-514a-1 hsa-let-7g hsa-mir-151a hsa-mir-26b hsa-mir-15a hsa-mir-485 hsa-mir-410 hsa-mir-376b hsa-mir-671 hsa-mir-135b hsa-mir-614 hsa-mir-200c
hsa-mir-3148 hsa-mir-130b hsa-mir-658 hsa-mir-7-1 hsa-mir-18b hsa-mir-194-2 hsa-mir-636 hsa-mir-301a hsa-mir-30d hsa-mir-194-1 hsa-mir-147a hsa-mir-601 hsa-mir-138-2 hsa-mir-126 hsa-mir-23b hsa-mir-1224 hsa-mir-376a-2 hsa-mir-548b hsa-mir-1183 hsa-mir-3130-2 hsa-mir-1275 hsa-mir-454 hsa-mir-501 hsa-mir-3130-1 hsa-mir-567
hsa-mir-642b hsa-mir-1302-4 hsa-mir-363 hsa-mir-450a-2 hsa-mir-516a-1 hsa-mir-106a hsa-mir-520e hsa-mir-491 hsa-mir-1305 hsa-mir-510 hsa-mir-885 hsa-mir-411 hsa-mir-17 hsa-mir-660 hsa-mir-548a-1 hsa-mir-429 hsa-mir-487a hsa-mir-1469 hsa-mir-92b hsa-mir-548c hsa-mir-320b-1 hsa-mir-9-1 hsa-mir-514a-2 hsa-mir-602 hsa-mir-1915
hsa-mir-98 hsa-mir-10a hsa-mir-433 hsa-mir-25 hsa-mir-550a-1 hsa-mir-375 hsa-mir-608 hsa-mir-520d hsa-mir-622 hsa-mir-603 hsa-mir-125a hsa-mir-297 hsa-mir-505 hsa-mir-103b-2 hsa-mir-105-2 hsa-mir-378g hsa-mir-320d-2 hsa-mir-1229 hsa-mir-103a-2 hsa-mir-569 hsa-mir-33a hsa-mir-183 hsa-mir-592 hsa-mir-544a hsa-mir-30c-1
hsa-mir-941-4 hsa-mir-370 hsa-mir-548d-2 hsa-mir-19b-1 hsa-mir-18a hsa-mir-99a hsa-mir-3940 hsa-mir-513b hsa-mir-21 hsa-mir-621 hsa-mir-149 hsa-mir-513a-2 hsa-mir-196a-1 hsa-mir-15b hsa-mir-212 hsa-mir-196b hsa-mir-1233-2 hsa-let-7a-2 hsa-mir-508 hsa-mir-630 hsa-mir-200a hsa-mir-1301 hsa-mir-520h hsa-mir-591 hsa-mir-33b
hsa-mir-663a hsa-mir-518c hsa-mir-302a hsa-mir-598 hsa-mir-610 hsa-mir-657 hsa-mir-320c-1 hsa-mir-516b-1 hsa-mir-550a-2 hsa-mir-338 hsa-mir-655 hsa-mir-101-1 hsa-mir-100 hsa-mir-1827 hsa-let-7d hsa-mir-515-1 hsa-mir-133a-1 hsa-mir-659 hsa-mir-570 hsa-mir-520a hsa-mir-520b hsa-mir-24-2 hsa-mir-378e hsa-mir-708 hsa-mir-514a-3
hsa-mir-451b hsa-mir-1297 hsa-mir-523 hsa-mir-642a hsa-mir-362 hsa-mir-3179-1 hsa-mir-767 hsa-mir-223 hsa-mir-28 hsa-mir-378h hsa-mir-151b hsa-mir-378a hsa-mir-421 hsa-mir-221 hsa-let-7i hsa-mir-760 hsa-mir-16-1 hsa-mir-513c hsa-mir-718 hsa-mir-202 hsa-mir-187 hsa-mir-199b hsa-mir-345 hsa-mir-509-3 hsa-mir-323b
hsa-mir-342 hsa-mir-302d hsa-mir-451a hsa-mir-135a-1 hsa-mir-502 hsa-mir-377 hsa-mir-1273c hsa-mir-1246 hsa-mir-378f hsa-mir-574 hsa-mir-34b hsa-mir-29b-1 hsa-mir-93 hsa-mir-30a hsa-mir-1302-5 hsa-mir-633 hsa-mir-1-1 hsa-mir-16-2 hsa-mir-222 hsa-mir-128-1 hsa-mir-515-2 hsa-mir-96 hsa-mir-129-2 hsa-mir-455 hsa-mir-361
hsa-mir-150 hsa-mir-628 hsa-mir-1296 hsa-mir-214 hsa-mir-320c-2 hsa-mir-382 hsa-mir-1256 hsa-mir-484 hsa-let-7a-3 hsa-mir-19a hsa-mir-103b-1 hsa-mir-133b hsa-mir-208b hsa-mir-320a hsa-mir-520f hsa-mir-211 hsa-mir-758 hsa-mir-577 hsa-mir-561 hsa-mir-668 hsa-mir-190b hsa-mir-521-2 hsa-mir-500b hsa-mir-372 hsa-mir-489
hsa-mir-181a-1 hsa-mir-544b hsa-mir-632 hsa-mir-3179-2
